GO term: dTMP salvage
Species: Macaca mulatta
Database: Gene Ontology annotations
Description: Any process which produces dTMP, deoxyribosylthymine monophosphate (2'-deoxyribosylthymine 5'-phosphate) without de novo synthesis.
Identifier: GO:0036198
Parent terms: is a dTMP biosynthetic process; is a pyrimidine deoxyribonucleotide salvage
Aspect: biological process
Evidence codes: IBA biological aspect of ancestor

Genes annotated directly (1):
- TK1 (thymidine kinase 1): involved in, IBA
